Organism: Xenopus tropicalis
Source: Gene Ontology annotations
Aspect: biological process
Further genes annotated only to more specific terms: 521
Evidence codes: IBA biological aspect of ancestor; IEA electronic annotation; ISS sequence or structural similarity

Genes annotated directly (1):
- mapk14 (mitogen-activated protein kinase 14): acts upstream of or within, ISS | involved in, IBA

Genes annotated directly: acts upstream of or within, ISS (4):
- wnt11 (Wnt family member 11)
- impact (impact RWD domain protein)
- ncoa2 (nuclear receptor coactivator 2)
- flcn (folliculin)

Genes annotated directly: acts upstream of or within, IEA (158):
abl1, abr, adcy1, adcy4, adcy5, adcy6, adcy7, adcy8, adcy9, arhgef1, arhgef11, arhgef12, arhgef3.2, arhgef4, arhgef6, arhgef7, asb10, asb11, asb12, asb13, asb14, asb15, asb18, asb2, asb3,
asb4, asb5, asb6, asb7, asb9, bcr, bid, btk, cish, dcdc2, dcdc2b, dclk1, dclk2, dclk3, dcx, depdc1, depdc1b, depdc4, depdc5, depdc7, deptor, deptorl, dnajc27, dnmbp, dvl1,
dvl2, dvl3, ect2, gpr155, gucy1a1, gucy1a2, gucy1b1, gucy1b2, gucy2c, gucy2d, gucy2dl, gucy2f, gucy2g, itk, itsn1, itsn2, LOC100488276, LOC100496629, LOC100496658, LOC100498424, LOC101731116, LOC101732477, LOC101732945, LOC108647342, map3k12,
map3k13, map3k19, map3k2, map3k22, map3k3, map3k4, mcf2, mcf2l, mcf2l2, myo9a, myo9b, net1, neurl2, npr1, npr2, pikfyve, plcb1, plcb2, plcb3, plcb4, plcd1, plcd3, plcd4, plce1, plcg1,
plcg2, plch1, plch2, plcl1, plcl2, pld1, pld2, plek, plekhg7, ppm1f, prex1, prex2, rab40b, rab40c, rapgef3, rapgef4, rapgef5, rasa2, rasa3, rasa4, rasal1, rasgrf1, rgs11, rgs6, rnf7,
rp1, rp1l1, rps6ka1, rps6ka2, rps6ka3, rps6ka4, rps6ka5, rps6ka6, sh3bp5, shc1, shc2, shc3, shc4, socs1, socs2, socs3, socs4, socs5, socs6, socs7, spsb4, srpk3, syk, tec, tiam1,
tlr3, vav1, vav2, vav3, wfs1, wsb1, wsb2, zap70

Genes annotated directly: acts upstream of or within, IEA | involved in, IBA (12):
dapk1, sh3bp5l, LOC101732252, map4k5, map4k3, jak3, map4k1, stk17a, pag1, jak1, jak2, tyk2

Genes annotated directly: involved in, IBA (176):
apbb1ip, avp, blnk, brsk1, brsk2, cab39, cab39l, camkk2, chek1, cilk1, dapk2, dapk3, dgka, dgkb, dgkd, dgke, dgkh, dgki, dgkk, dgkq, dgkz, gmip, grb10, grb14, grb7,
haspin, hmga2, hunk, lcp2, LOC100144966, LOC100485259, LOC100485686, LOC100486831, LOC100487273, LOC100489050, LOC100493742, LOC100494592, LOC100495168, LOC101730416, LOC101731388, LOC101731553, LOC101731784, LOC101731974, LOC101732209, LOC101732266, LOC101732451, LOC101732914, LOC101733213, LOC101733298, LOC101733758,
LOC101733833, LOC101734329, LOC101734382, LOC101734648, LOC101734765, LOC101735006, LOC101735014, LOC105946627, LOC105946630, LOC105947923, LOC105948304, LOC105948372, LOC108645342, LOC108645367, LOC108645541, LOC108646241, LOC108648893, LOC116406499, LOC116406699, LOC116407505, LOC116407608, LOC116407698, LOC116407820, LOC116407824, LOC116407843,
LOC116407930, LOC116408267, LOC116408269, LOC116408357, LOC116408592, LOC116408602, LOC116408603, LOC116410327, LOC116410894, LOC116410958, LOC116410974, LOC116410995, LOC116411623, LOC116411985, LOC116411986, LOC116411987, LOC116412033, LOC116412228, LOC116412317, LOC116412457, LOC116412465, lrrc18, mak, mapk1, mapk11,
mapk12, mapk12 (provisional), mapk13, mapk15, mapk4, mapk6, mark1, mark2, mark3, mark4, mast1, mast2, mast3, mast4, melk, mknk1, mknk2, mok, nim1k, nlk, nlk.2, nod1, nrbp1, nrbp2, nrg1,
nrg3, nuak1, nuak2, oxsr1, oxt, pak1, pak2, pak3, pak4, pak6, pask, pdpk1, pkn2, ppp1r1a, ppp1r1b, ppp1r1c, ppp1r2, prkaa1, prkaa2, prkca, prkcb, prkcd, prkcg, prkcq, prkd1,
prkd3, raph1, sh2b1, sh2b2, sh2b3, sh2d6, sik1, sik2, sik3, snrk, srpk1, srpk2, stk11, stk24, stk25, stk26, stk3, stk38, stk38l, stk39, tlk1, wnk1, wnk2, wnk3, wnk4,
XB5772073

GO term: intracellular signal transduction
The process in which a signal is passed on to downstream components within the cell, which become activated themselves to further propagate the signal and finally trigger a change in the function or state of the cell.
Identifier: GO:0035556
Parent terms: is a signal transduction
Child terms with annotated genes: cell cycle checkpoint signaling (65); ER-nucleus signaling pathway (8); osmosensory signaling pathway (6); intracellular receptor signaling pathway (43); endoplasmic reticulum unfolded protein response (28); stress-activated protein kinase signaling cascade (2); TOR signaling (19); hippo signaling (14); signal transduction in response to DNA damage (42); phosphatidylinositol-mediated signaling (22); protein kinase C signaling (1); signal transduction by p53 class mediator (16); intrinsic apoptotic signaling pathway (37); intracellular signaling cassette (330)
